vegetative growth: increased rate (D-xylulose | xylose)
Saccharomyces cerevisiae S288C, Saccharomyces Genome Database phenotype annotations

Parent terms: is a vegetative growth: increased rate

Genes whose perturbation gives this phenotype (1):
- XKS1 (xylulokinase): overexpression, classical genetics, ~3-fold increase in growth rate PMID:10981687
